# Holoprosencephaly, Ectrodactyly, and Bilateral Cleft Lip/Palate

Organism: Rattus norvegicus
Source: Rat Genome Database disease ontology annotations
Evidence codes: ISO sequence orthology

Genes annotated directly (1):
- Fgfr1 (Fibroblast growth factor receptor 1): ISO from OMIM; ISO from ClinVar PMID:10861678

Identifier: DOID:9004955
Synonyms: Hartsfield-Bixler-Demyer syndrome; Hartsfield Syndrome; HRTFDS
Parent terms: is a intellectual disability; is a holoprosencephaly; is a cleft palate; is a Congenital Hand Deformities; is a BILATERAL CLEFT LIP
